negative regulation of hydrogen peroxide catabolic process
Rattus norvegicus, Gene Ontology annotations

Any process that stops, prevents or reduces the frequency, rate or extent of hydrogen peroxide catabolic process.

Identifier: GO:2000296
Synonyms: negative regulation of H2O2 catabolic process; negative regulation of hydrogen peroxide breakdown; negative regulation of hydrogen peroxide catabolism; negative regulation of hydrogen peroxide degradation
Parent terms: is a negative regulation of catabolic process; is a negative regulation of hydrogen peroxide metabolic process; is a regulation of hydrogen peroxide catabolic process
Regulates: negatively regulates hydrogen peroxide catabolic process
Aspect: biological process
Evidence codes: IDA direct assay; ISO sequence orthology

Genes annotated directly (2):
- Hp (haptoglobin): involved in, ISO
- Mt3 (metallothionein 3): involved in, IDA PMID:12058024
